GO term: calcitonin receptor activity
Species: Gallus gallus
Database: Gene Ontology annotations
Description: Combining with calcitonin and transmitting the signal across the membrane by activating an associated G-protein; promotes the exchange of GDP for GTP on the alpha subunit of a heterotrimeric G-protein complex.
Identifier: GO:0004948
Parent terms: is a calcitonin family receptor activity
Aspect: molecular function
Evidence codes: IBA biological aspect of ancestor; IEA electronic annotation

Genes annotated directly (2):
- CALCRL (calcitonin receptor like receptor): enables, IEA
- CALCR (calcitonin receptor): enables, IEA; IBA
